Organism: Rattus norvegicus
Source: Gene Ontology annotations
Aspect: molecular function
Evidence codes: IDA direct assay; IEA electronic annotation; ISO sequence orthology

Genes annotated directly (5):
- Recql (RecQ like helicase): enables, ISO
- Blm (BLM RecQ like helicase): enables, IEA; ISO
- Anxa1 (annexin A1): enables, IDA PMID:20655937
- Recql4 (RecQ like helicase 4): enables, ISO
- Hnrnpa1 (heterogeneous nuclear ribonucleoprotein A1): enables, IDA PMID:1703006

Further genes annotated to more specific terms (5):
- Rad54l (RAD54 like)
- Smarca1 (SNF2 related chromatin remodeling ATPase 1)
- Smarcal1
- Tp53 (tumor protein p53)
- Zranb3 (zinc finger RANBP2-type containing 3)

GO term: DNA/DNA annealing activity
An activity that facilitates the formation of a complementary double-stranded DNA molecule.
Identifier: GO:1990814
Synonyms: DNA reannealing activity
Parent terms: is a single-stranded DNA binding; is a catalytic activity, acting on DNA; is a annealing activity
Child terms with annotated genes: ATP-dependent DNA/DNA annealing activity (5)
